GO term: chloride ion binding
Species: Sus scrofa
Database: Gene Ontology annotations
Description: Binding to a chloride ion (Cl-).
Identifier: GO:0031404
Synonyms: chloride binding; Cl- ion binding
Parent terms: is a anion binding
Aspect: molecular function
Evidence codes: IEA electronic annotation; ISS sequence or structural similarity

Genes annotated directly (2):
- ACE (angiotensin I converting enzyme): enables, ISS; IEA
- AMY2 (amylase, alpha 2B (pancreatic)): enables, ISS

Genes annotated directly: enables, IEA (4):
TDG, WNK4, NUDT16, NPR3
